# NCOA4 (nuclear receptor coactivator 4)

Organism: Homo sapiens
Source: TransmiR v3, ChIP-seq

Level 1: binding at a predicted promoter (9):
- hsa-mir-10396b
- hsa-mir-10401
- hsa-mir-12136
- hsa-mir-3648-1
- hsa-mir-6724-1
- hsa-mir-6724-2
- hsa-mir-6724-3
- hsa-mir-6724-4
- hsa-mir-8089

Level 2: binding at a promoter supported by high-throughput data (1):
hsa-mir-4485
